KLF17 (KLF transcription factor 17)
Homo sapiens, ChEA3 tissue library, skin

Content: genes co-expressed with the factor in samples of this tissue

Co-expressed genes (300):
CTRC, HAMP, RP11-566K19.12, CEACAM22P, RP11-586D19.1, MRPS17P1, RP1-217P22.2, TERB1, ZIM3, AP006285.1, AP006285.2, ADGRD2, ABHD1, AC110926.4, SPIB, RPS6P20, MEFV, RP11-44F14.1, BCL2L15, PLEKHD1, DGKB, NLRP12, PRR19, OR51E2, STMND1,
ADAM29, VSIG1, PTCHD1, C2orf92, LGSN, TMEM266, IZUMO2, PDCD6IPP2, SCIMP, YWHAQP5, KCNG4, TCF23, PSPN, CDC20B, AC016712.1, SLC26A8, VENTXP4, CCDC198, BEND2, AC156455.2, CYP1A2, UNGP1, TMPRSS11BNL, KCNK3, ANKRD62,
CCDC62, SLC52A1, RP11-1016B18.1, FRRS1L, RP11-270M14.1, DIRAS2, CCNB3P1, C5AR2, SULT2A1, PRR27, AC005176.2, ST18, WNT9B, ZNF382, AC073065.3, FFAR4, TPTE2P2, CYP3A43, TMEM145, ATP1A4, MKRN9P, ZNF835, NPFFR1, DNAJC5B, ZNF713,
MTCO1P25, AGXT, IZUMO1, SLIRP-OT1, RP11-339B9.1, TMEM78, PDE4C, ZNF556, TSLIG3C, VENTX, ZNF674, RP11-124D2.7, MYT1L, TLR10, POLN, STRC, TRIM73, CREG2, MTND4P30, NOS2P3, KLF2P4, SVOP, ACOXL, CDH7, CTD-2521M24.4,
ATP6V0D2, ZNF283, CFAP74, RP11-624J6.2, EXD1, CTB-134H23.3, LRRC74B, KCTD19, SAG, RP11-617J18.1, ZNF169, FRMPD3, CFAP97D1, FCAR, LILRA6, LINC03042, CTC-281F24.3, MIOX, SLC28A2, ASB18, NUGGC, CLNK, CIBAR1P2, LILRB1, SLC25A34,
ZNF843, ZNF716, TLCD3B, PNLIPRP1, RP11-346I3.2, IYD, FCRL2, MTFMT, RP11-809N15.3, ABCC6, CYP17A1, RP11-169L17.3, MOBP, LA16C-431H6.6, CHRNB4, DMBT1L1, RP11-583F2.1, USHBP1, RSPH3, TMEM213, KCNE1, HMGB1P39, RP11-567M21.3, CASP16P, LILRA2,
RP11-1348G14.1, ZBTB8B, ZNF665, CA5A, MORN3, PTGES3L, CABP4, AK9, LPO, ELOCP33, RP11-58E21.1, GOLGA6L22, CARM1LP, SLC36A2, AC111200.2, CMB9-22P13.1, CRTAM, CDH18, ZNF554, AC074019.2, PLA2G2C, AC019109.1, SYP, RP5-1000K24.2, ZNF396,
TMEM130, AQP6, ZNF785, RP11-23E10.4, PPP5D1P, NAP1L6P, SLC13A5, SNTG1, RP11-77H9.1, SYT5, CATSPERG, CRX, CATIP, OTOA, KCNA7, GEMIN6, FAM161A, FAM9C, ENPP6, KRTAP9-6, FUT2BP, EFCAB3, SMIM31, RASGRP3, AC073551.1,
C8orf34, PRND, RBM22P2, SPMIP5, RP11-15G8.1, IAPP, NMNAT1, KLB, RP11-307A17.2, LINC00933, RP11-347C12.3, WDR31, RP11-99A14.1, PBOV1, AC005281.1, NMUR1, SLAMF6, PRSS40A, ARL11, DACT3, ZIK1P1, RP11-229P13.2, HCAR1, KIF6, RHBG,
AL354828.1, SV2C, SLC14A2, ZNF969P, CSTL1, TBXA2R, SCN3B, SIDT1, SIGLEC8, TMEM236, ZNF793, KCNC2, RP11-208P4.1, C1orf167, MYL10, RP11-52B19.10, MRLN, HSD17B13, FBXO24, GSTT4, TASL, F2RL3, CTC-539A10.7, DNAAF6, PMCHL1,
TRIM58, PDZD7, ADH4, RP4-701O16.5, ART4, ZNF383, POU5F1B, AC009967.3, GFI1B, CHST6, KCNE3, IARS2P1, LY9, MYO18A, INGX, AGBL4, RBM48, AARD, FBXW10, BRDT, HSCB, FAM153CP, ZNF829, ZNF345, RP11-480I12.9,
WFDC8, MDS2, PKD1L2, FAM186A, AL360294.1, ZG16, GPR82, GLRA3, MRO, BCL2L14, ADRA1A, KIR3DX1, TMEM105, RP1-274L7.4, CLLU1, PYHIN1, RP11-231P20.2, RSPH10B2, LRRC25, SLC5A5, WDR97, LRRC37A5P, RP11-390M11.1, LRRC36, CD300LG
